# transferase activity

Organism: Homo sapiens
Source: miEAA, miRPathDB GO Molecular function mature

microRNAs (93):
hsa-miR-33a-5p, hsa-miR-128-3p, hsa-miR-148a-3p, hsa-miR-6838-5p, hsa-miR-135a-5p, hsa-miR-29b-3p, hsa-miR-130b-3p, hsa-miR-200b-3p, hsa-miR-5692a, hsa-miR-6507-3p, hsa-miR-185-5p, hsa-miR-15b-5p, hsa-miR-17-3p, hsa-miR-140-5p, hsa-miR-744-5p, hsa-miR-195-5p, hsa-miR-214-3p, hsa-miR-518c-3p, hsa-miR-503-5p, hsa-miR-130a-3p, hsa-miR-101-3p, hsa-miR-34a-5p, hsa-miR-20a-5p, hsa-miR-515-3p, hsa-miR-4519,
hsa-miR-519a-3p, hsa-miR-221-3p, hsa-miR-519c-3p, hsa-miR-484, hsa-miR-101-5p, hsa-let-7e-3p, hsa-miR-93-3p, hsa-miR-518b, hsa-miR-24-3p, hsa-miR-126-3p, hsa-miR-152-3p, hsa-miR-98-5p, hsa-miR-6730-3p, hsa-miR-571, hsa-miR-183-5p, hsa-miR-199a-5p, hsa-miR-192-5p, hsa-miR-218-5p, hsa-miR-96-5p, hsa-miR-4310, hsa-miR-26a-5p, hsa-miR-196b-3p, hsa-miR-429, hsa-miR-34c-5p, hsa-miR-451a,
hsa-miR-141-3p, hsa-miR-106a-5p, hsa-miR-29a-3p, hsa-miR-541-5p, hsa-miR-93-5p, hsa-miR-181a-5p, hsa-miR-19a-3p, hsa-miR-30c-5p, hsa-miR-7157-5p, hsa-miR-17-5p, hsa-miR-20b-5p, hsa-miR-518d-3p, hsa-miR-145-5p, hsa-miR-21-5p, hsa-miR-200c-3p, hsa-miR-519b-3p, hsa-miR-15a-5p, hsa-miR-155-5p, hsa-miR-19b-3p, hsa-miR-7154-3p, hsa-miR-27a-3p, hsa-miR-518a-3p, hsa-miR-497-5p, hsa-miR-125a-5p, hsa-miR-16-5p,
hsa-miR-125b-5p, hsa-miR-100-5p, hsa-miR-199a-3p, hsa-miR-1296-3p, hsa-miR-193b-3p, hsa-let-7b-5p, hsa-miR-186-5p, hsa-miR-203a-3p, hsa-miR-27b-3p, hsa-miR-92a-3p, hsa-miR-26b-5p, hsa-let-7a-5p, hsa-miR-376c-3p, hsa-miR-5581-3p, hsa-miR-424-5p, hsa-miR-215-5p, hsa-miR-106b-5p, hsa-miR-133b
